Transcription factor: POU4F2 (POU class 4 homeobox 2)
Species: Homo sapiens
Database: ChEA3, ARCHS4 co-expression library
Content: the 300 genes whose expression follows the factor's most closely across public RNA-seq samples

Co-expressed genes (300):
FOXD4L3, HBE1, EBF3, ATOH7, NHLH2, WIF1, CNTN2, HOXD12, MEOX2, ELOCP12, ELOCP6, PBX3, SLC17A6, MAP6, DKK2, TMTC2, EBF2, CRMP1, NKAIN1, HS3ST5, INA, TUBB2B, SBK1, TUBB3, GPC2,
XKR7, PLA2R1, CDK5R1, DLEC1P1, FZD1, TUBA1A, NSG1, CELF3, NCAM1, DPYSL5, POU4F1, MAB21L2, AUTS2, NREP, SEPTIN3, ELAVL2, DPYSL3, MARCKSL1, STMN2, EBF1, PHF21B, PPIAP31, ELAVL3, EPHA5, ZNF428,
NSG2, MSANTD3-TMEFF1, SCRT2, GRM2, RBFOX2, FNDC5, LRRC55, ZFHX4, DRAXIN, TUBB8P5, UNCX, RHBDL3, PLPPR3, MATCAP1, TTC3, DPYSL4, PKIA, NR2F1, PEG10, ONECUT2, TCEAL7, BASP1, MDGA1, RGMB, RORB,
ST8SIA2, ELAVL4, TAGLN3, SOSTDC1, MYT1, BCRP3, BRSK2, IGLON5, PCBP4, LHX1, KIF5C, DACH1, RCOR2, P2RX3, VPS37D, ATAT1, KIDINS220, GNG2, GAP43, VSX2, ZNF608, HSPA1L, NMNAT2, CCNI, PNMA5,
NEFM, MACROH2A2, KIF21B, RPS6P8, SIX1, MAB21L1, ZNF618, NHLH1, GDAP1L1, CDC50B, SIAH3, CEP170, THSD7A, NOVA1, RUFY3, SAMD14, BCL7A, UCHL1, MORN4, BTBD8, LMX1B, TMEFF2, MLLT11, DOC2B, DCC,
KIAA0408, SSBP3, DCAF12L2, INSM1, HLA-Z, POU3F4, GDI1, TFAP2B, GPR173, TLE1, C1QL4, STMN4, HOXD10, STOX2, TMEFF1, APC2, PBX1, KIF3C, NRN1, SRRM3, NXPH4, CUX2, POU3F2, ZNF579, ZNF532,
KLHL35, SCN3A, GSK3B, HSPA12A, CELSR3, PTMS, TLX3, TCEAL5, CELF4, MAPK8, TGFB2, MAGED4B, ZC2HC1A, MAPT, CNTFR, IGFBPL1, UBN2, ATCAY, TBCAP3, ZMIZ1, CACNA2D1, TLCD3B, FNBP1L, LVRN, VANGL2,
TMEM178B, ROBO2, CLASP2, ADGRL3, XPR1, MAP2, SMIM18, PRRT2, MAP1B, GNG3, TNKS, BRWD1P1, RPRM, GSTA4, IRX2, ARL10, LRRC4C, PXT1, DCLK2, STMN1, EPHB2, EDNRA, CELF5, CHRNB3, ABCG4,
MEX3B, ARHGAP33, CNIH2, H3-3A, MVB12B, PIK3R3, FAM171A2, CHRNA4, CNTNAP5, ARK2C, NOVA2, NR2F2, ANK2, TCAF1, TAC4, GTF2IP1, TMEM169, CACNB3, GPRIN1, SMPD3, UBE2E3, FOXP2, IL17RD, MEX3A, ZIC1,
DTX4, GFRA1, TMEM35A, TENM2, ANKRD13B, DISP3, KALRN, WBP11P1, TMSB15A, CACNA1G, TRIM67, ATL1, NFASC, SPATA2P1, REEP1, CHRNA6, GLRX3P2, AGAP1, PROKR2, DNAJB5, HSPH1, APBA1, RIMS3, B3GAT1, GPM6A,
DGAT2L7P, FBLL1, CSRNP3, OLFM1, CTNNA2, KIF1B, KLHL1, FAM27D1, TIA1, ILDR2, RUNDC3B, CRACD, CPT1C, HMGCS1, RNF144A, KRT40, DRD2, CACNG7, SOX11, CAMSAP1, MYEF2, SCRT1, THSD7B, QRFPR, POU3F1,
GRIA4, NPPC, EML5, SLC35E2B, TUBB2A, NTRK1, KLF7, APLP1, NEFL, MARK1, SV2A, POU3F3, HMGCR, DCHS1, HCN3, RGS8, NLRP11, MRPS11, FRMD4A, GRIN2D, SYT5, SGSM1, NYAP1, CTNND2, CLVS2
